gastrointestinal hemorrhage
Homo sapiens, Harmonizome dataset HPO Gene-Disease Associations

Hemorrhage affecting the gastrointestinal tract. (Human Phenotype Ontology, HP_0002239)

Link: http://compbio.charite.de/hpoweb/showterm?id=HP:0002239
Set type: phenotype
Association: gene-phenotype associations by mapping disease genes to disease phenotypes
Measurement: association by data aggregation

Genes (98):
ABCC6, ACVRL1, ADAM17, AGGF1, AKT1, ALDOB, APC, ARHGAP31, ARVCF, ATP7A, BMPR1A, C4A, CBS, CISD2, COMT, CTC1, CTLA4, CTNNB1, CYP7B1, DOCK6, ENG, EOGT, EPCAM, F2, F5,
F9, FAH, FGA, FGB, FGG, GDF2, GFI1B, GP1BB, GREM1, HIRA, HLA-B, HLA-DPB1, HPGD, HPS1, HSD3B7, IL10, IL10RA, IL12RB2, IL23R, ITGA2B, ITGB3, JAK2, KIT, KLLN, KRAS,
LBR, LRP5, LRRFIP2, LYST, MEFV, MLH1, MLH3, MPL, MSH2, MSH6, MVK, MYD88, MYH9, NOD2, NOTCH1, PDGFRA, PIK3CA, PLOD1, PMS1, PMS2, PRKCSH, PRTN3, PTEN, PTPN22, RBPJ,
RHBDF2, SDHA, SDHB, SDHC, SDHD, SEC63, SLCO2A1, SMAD4, SNAP29, STAT4, STK11, TBX1, TEK, TET2, TGFBR2, TLR4, TNXB, TSC1, TSC2, UFD1, VWF, WAS, WFS1
